# Sifrim-Hitz-Weiss syndrome

Organism: Mus musculus
Source: Alliance of Genome Resources disease annotations
Evidence codes: IEA electronic annotation

An autosomal dominant intellectual developmental disorder that is characterized by developmental delay, speech delay, usually mild-to-moderate intellectual disability, and variable congenital anomalies in other systems and that has material basis in heterozygous mutation in the CHD4 gene on chromosome 12p13.31.

Associated genes (1):
- Chd4 (chromodomain helicase DNA binding protein 4): implicated via orthology, IEA based on CHD4 (Hsa)

Identifier: DOID:0070529
Synonyms: CHD4 neurodevelopmental disorder; CHD4-related neurodevelopmental disorder; CHD4-related neurodevelopmental syndrome; SIFRIM-HITZ-WEISS MULTIPLE CONGENITAL ANOMALIES-MENTAL RETARDATION SYNDROME; SIHIWES
Parent terms: is a autosomal dominant intellectual developmental disorder; is a syndrome; is a Multiple Abnormalities
